Organism: Homo sapiens
Source: Enrichr library Virus-Host PPI P-HIPSTer 2020
Set type: human proteins that interact, or are predicted to interact, with a virus or viral protein
Resource: http://phipster.org/

Genes (13):
- EGFR (epidermal growth factor receptor)
- ELAVL1 (ELAV like RNA binding protein 1)
- EZR (ezrin)
- FN1 (fibronectin 1)
- ITGA4 (integrin subunit alpha 4)
- MSN (moesin)
- SQSTM1 (sequestosome 1)
- SRC (SRC proto-oncogene, non-receptor tyrosine kinase)
- SUMO1 (small ubiquitin like modifier 1)
- SUMO2 (small ubiquitin like modifier 2)
- UBD (ubiquitin like modifier D)
- VARS1 (valyl-tRNA synthetase 1)
- VCAM1 (vascular cell adhesion molecule 1)

Set: Human papillomavirus 149 E7 (gene: E7)
